Organism: Gallus gallus
Source: Gene Ontology annotations
Aspect: biological process
Evidence codes: IBA biological aspect of ancestor; IEA electronic annotation; ISS sequence or structural similarity; TAS traceable author statement

Genes annotated directly (4):
- LHX1 (LIM homeobox 1): involved in, ISS
- NOG (noggin): involved in, IBA; IEA
- WNT1 (Wnt family member 1): involved in, TAS PMID:9473323
- WNT3A (Wnt family member 3A): involved in, TAS PMID:9473323

Genes annotated directly: involved in, IBA (10):
ACVRL1, TLL2, TLL1, LOC693258, FGF8, BMPR1A, BMPR1B, NOG2, CHRD, ATVR1

Further genes annotated to more specific terms (12):
- DLL4 (delta like canonical Notch ligand 4)
- BMP4 (bone morphogenetic protein 4)
- AIDA (axin interactor, dorsalization associated)
- SMAD6 (SMAD family member 6)
- ASCL1 (achaete-scute family bHLH transcription factor 1)
- SFRP1 (secreted frizzled related protein 1)
- CER1 (cerberus 1, DAN family BMP antagonist)
- SMO (smoothened, frizzled class receptor)
- SHH (sonic hedgehog)
- SIX3 (SIX homeobox 3)
- GREM1 (gremlin 1, DAN family BMP antagonist)
- FOXN4 (forkhead box N4)

GO term: dorsal/ventral pattern formation
The regionalization process in which the areas along the dorsal/ventral axis are established that will lead to differences in cell differentiation. The dorsal/ventral axis is defined by a line that runs orthogonal to both the anterior/posterior and left/right axes. The dorsal end is defined by the upper or back side of an organism. The ventral end is defined by the lower or front side of an organism.
Identifier: GO:0009953
Synonyms: dorsal-ventral pattern formation; dorsoventral pattern formation
Parent terms: is a regionalization
Child terms with annotated genes: dorsal/ventral axis specification (4); spinal cord dorsal/ventral patterning (6); forebrain dorsal/ventral pattern formation (1); determination of dorsal/ventral asymmetry (5); determination of dorsal identity (4); determination of ventral identity (1)
